# symbiont-mediated disruption of host cell PML body

Organism: Mus musculus
Source: Gene Ontology annotations
Aspect: biological process
Evidence codes: IEA electronic annotation; ISO sequence orthology

The process in which an organism effects a change that impairs the structure or function of the host PML body. A PML body is a nuclear body that reacts against SP100 auto-antibodies (PML = promyelocytic leukemia). The host is defined as the larger of the organisms involved in a symbiotic interaction.

Genes annotated directly (2):
- Csnk2b (casein kinase 2, beta polypeptide): acts upstream of or within, ISO | involved in, IEA; ISO
- Usp7 (ubiquitin specific peptidase 7): involved in, ISO

Identifier: GO:0075342
Synonyms: catabolism by symbiont of host cell PML body; degradation by symbiont of host cell PML body; disassembly by symbiont of host cell PML body; disassembly by symbiont of host cell PML body during symbiotic interaction; disassembly by symbiont of host cell PML NB; disassembly by symbiont of host cell PML nuclear body
Parent terms: is a symbiont-mediated disruption of host cellular anatomical structure
